Organism: Homo sapiens
Source: HGNC gene groups

Members (12):
- ISL1 (ISL LIM homeobox 1)
- ISL2 (ISL LIM homeobox 2)
- LHX1 (LIM homeobox 1)
- LHX2 (LIM homeobox 2)
- LHX3 (LIM homeobox 3)
- LHX4 (LIM homeobox 4)
- LHX5 (LIM homeobox 5)
- LHX6 (LIM homeobox 6)
- LHX8 (LIM homeobox 8)
- LHX9 (LIM homeobox 9)
- LMX1A (LIM homeobox transcription factor 1 alpha)
- LMX1B (LIM homeobox transcription factor 1 beta)

Gene group: LIM class homeoboxes
References: PMID:17963489.
Identifier: HGNC group 522
Parent terms: subgroup of Homeoboxes; subgroup of LIM domain containing
